Gene set: Transaldolase deficiency
Species: Homo sapiens
Database: Enrichr library Rare Diseases AutoRIF ARCHS4 Predictions
Set type: genes associated with a disease
Resource: https://amp.pharm.mssm.edu/geneshot/

Genes (200):
AADAC, SERPINA1, HGFAC, HRG, HAO1, SLCO1B3, C4A, SERPINA4, ABCG8, LPA, ADH4, FGA, ADH1B, SERPINA10, MASP2, SLC25A47, HGD, C3P1, C8A, FTCD, RP5-966M1.6, UGT1A1, MST1, C4B, RBP5,
BHMT2, CPB2, FCN2, SERPINC1, KNG1, UGT2B10, MBL2, CYP2C18, TDO2, INHBC, AMDHD1, CFHR2, SAA4, DMGDH, CFH, FAM120A, CYP4F3, ANGPTL3, HPR, PAH, ALDH4A1, ANG, SLCO1B1, CFB, HPN,
ACOX2, APOA5, MTND4P20, TFR2, CFHR5, SERPINF2, GC, CYP4F2, CFHR1, ADH1A, ABCG5, LRG1, GNMT, ABCB4, SLC22A1, ARG1, FETUB, VTN, IGFALS, OIT3, CYP8B1, RP11-35N6.6, RBP4, SDS, F13B,
GYS2, PI4K2B, ADH6, FMO5, F12, ACSM5, RP4-608O15.3, UGT2B7, ACSL1, F11, APOC2, APOC3, ITIH3, ITIH4, CFHR4, H6PD, HAO2, G6PC1, UGT1A4, HP, SHMT1, AOX1, ABCB11, APOH, F2,
TRIM25, PROS1, TF, SLC27A2, CERS2, GCKR, NAT2, ACSM2A, AGXT2, OTC, PLGLB2, AKR1C8, PROC, ENTPD5, HAL, GLYATL1, MAT1A, UGT1A3, SLC22A7, PICALM, C1RL, GLYAT, APOF, AKR1C4, TMPRSS6,
IL13RA1, PRODH2, GBP7, CYP2C8, AMBP, TAT, A1CF, CD302, IGF2R, ASGR2, DPYS, SLC38A3, HPX, TMED5, CYP2C9, CYP2A6, CYP4A22, UGT2B15, GJB1, UGT2B4, HPD, HSD17B6, GLYCTK, C8B, CYP2D6,
FGG, ORM2, CFHR3, ITIH1, ACSM2B, APOC4-APOC2, ORM1, FGB, ACOT12, CFI, SERPIND1, SLC10A1, CYP2E1, C4BPA, UROC1, F5, ADH1C, EHHADH, BHMT, SLC39A14, APCS, C2, F7, CES1, PON1,
CYP2C19, C9, ALB, FGL1, HABP2, UGT1A9, SLC2A2, PLG, AFM, KLKB1, AGXT, C6, PGLYRP2, BAAT, HMGCS2, APOC1, SEC16B, CYP4A11, SLC38A4, USP32, EPHX1, SERPINA7, F9, RXRA, FMO3
